Organism: Homo sapiens
Source: Enrichr library GeDiPNet 2023
Set type: genes associated with a disease
Resource: http://gedipnet.bicnirrh.res.in/

Genes (9):
PSEN1 TBK1 CHMP2B MAPT C9orf72 TMEM106B TREM2 VCP GRN

Gene list: Nonfluent Aphasia
